# pronucleus (GO:0045120)

Organism: Caenorhabditis elegans
Source: WormEnrichr library GO Cellular Component AutoRIF
Set type: genes linked to the term through PubMed papers that mention both

Genes (24):
baf-1, chs-1, cpg-1, cpg-2, cyb-3, emb-8, emr-1, F46C5.9, gna-1, his-71, his-72, ima-2, lem-2, lis-1, lmn-1, math-33, nmy-2, par-3, pod-2, spd-2, sun-1, unc-84, usp-46, zyg-12
